Gene list: folic acid metabolic process
Species: Homo sapiens
Database: Harmonizome dataset GO Biological Process Annotations 2025
Description: The chemical reactions and pathways involving folic acid, pteroylglutamic acid. Folic acid is widely distributed as a member of the vitamin B complex and is essential for the synthesis of purine and pyrimidines. (Gene Ontology, GO_0046655)
Link: http://amigo.geneontology.org/amigo/term/GO:0046655
Set type: biological process
Association: gene-biological process associations from curated gene annotations
Measurement: association by literature curation

Genes (12):
DHFR DHFR2 FPGS MTHFD2 MTHFD2L MTRR PM20D2 SHMT1 SLC19A1 SLC25A32 SLC46A1 ST20-MTHFS
